organelle membrane contact site
Homo sapiens, Harmonizome dataset COMPARTMENTS Text-mining Protein Localization Evidence Scores

A zone of apposition between the membranes of two organelles, structured by bridging complexes. Membrane contact sites (MCSs) are specialized for communication, including the efficient traffic of small molecules such as Ca2+ ions and lipids, as well as enzyme-substrate interactions. (Gene Ontology, GO_0044232)

Set type: cellular component
Association: protein-cellular component associations from automated text-mining of biomedical literature
Measurement: association by text-mining

Genes (48):
- TEX2 (testis expressed 2)
- PDZD8 (PDZ domain containing 8)
- VPS39 (VPS39 subunit of HOPS complex)
- NR3C2 (nuclear receptor subfamily 3 group C member 2)
- OSBP (oxysterol binding protein)
- ESYT2 (extended synaptotagmin 2)
- FOXE1 (forkhead box E1)
- BPIFA1 (BPI fold containing family A member 1)
- TOMM40 (translocase of outer mitochondrial membrane 40)
- TOB1 (transducer of ERBB2, 1)
- SAR1B (secretion associated Ras related GTPase 1B)
- MAEA (macrophage erythroblast attacher, E3 ubiquitin ligase)
- CNTN3 (contactin 3)
- TOMM7 (translocase of outer mitochondrial membrane 7)
- ETV3 (ETS variant transcription factor 3)
- RHOT1 (ras homolog family member T1)
- PSG9 (pregnancy specific beta-1-glycoprotein 9)
- WDR20 (WD repeat domain 20)
- CGA (glycoprotein hormones, alpha polypeptide)
- OSTC (oligosaccharyltransferase complex non-catalytic subunit)
- NMU (neuromedin U)
- SLURP1 (secreted LY6/PLAUR domain containing 1)
- CERT1 (ceramide transporter 1)
- BRCA1 (BRCA1 DNA repair associated)
- BRCA2 (BRCA2 DNA repair associated)
- FRY (FRY microtubule binding protein)
- PER1 (period circadian regulator 1)
- IL15 (interleukin 15)
- HMBS (hydroxymethylbilane synthase)
- SAMM50 (SAMM50 sorting and assembly machinery component)
- SH2D3A (SH2 domain containing 3A)
- BPI (bactericidal permeability increasing protein)
- CCL20 (C-C motif chemokine ligand 20)
- TLR5 (toll like receptor 5)
- PPT1 (palmitoyl-protein thioesterase 1)
- PLTP (phospholipid transfer protein)
- SLC17A5 (solute carrier family 17 member 5)
- CXCL9 (C-X-C motif chemokine ligand 9)
- CS (citrate synthase)
- GABBR1 (gamma-aminobutyric acid type B receptor subunit 1)
- COL18A1 (collagen type XVIII alpha 1 chain)
- ATG7 (autophagy related 7)
- DNMT1 (DNA methyltransferase 1)
- EEF2 (eukaryotic translation elongation factor 2)
- CETP (cholesteryl ester transfer protein)
- PLEK (pleckstrin)
- ANK1 (ankyrin 1)
- NES (nestin)
